GFI1
Homo sapiens, miEAA, NPInter mature

microRNAs (15):
- hsa-miR-3165
- hsa-miR-659-3p
- hsa-miR-142-3p
- hsa-miR-589-3p
- hsa-miR-665
- hsa-miR-544a
- hsa-miR-765
- hsa-miR-660-5p
- hsa-miR-29b-2-5p
- hsa-miR-548m
- hsa-miR-520a-3p
- hsa-miR-3173-3p
- hsa-miR-4325
- hsa-miR-490-3p
- hsa-miR-4279
